Disease: primary immunodeficiency disease
Species: Rattus norvegicus
Database: Alliance of Genome Resources disease annotations
Description: An immune system disease that results when one or more essential parts of the immune system is missing or not working properly at birth due to a genetic mutation.
Identifier: DOID:612
Synonyms: antibody deficiency syndrome; antibody deficiency syndromes; hypoimmunity; immune deficiency disorder; immunodeficiency syndrome; immunological deficiency syndrome
Parent terms: is a syndrome; is a immune system disease
Child terms with annotated genes: autoinflammatory disease (118); immunodeficiency 113 (1); Schimke immuno-osseous dysplasia (1); lymphoproliferative syndrome (466); Griscelli syndrome (5); immunodeficiency 80 (1); immunodeficiency 81 (1); immunodeficiency 82 (1); immunodeficiency 84 (1); immunodeficiency 85 (1); immunodeficiency 88 (1); immunodeficiency 89 (1); immunodeficiency 90 (1); immunodeficiency 91 (1); immunodeficiency 92 (1); immunodeficiency 93 (1); immunodeficiency 95 (1); immunodeficiency 96 (1); immunodeficiency 101 (1); immunodeficiency 106 (1); immunodeficiency 107 (1); immunodeficiency 108 (1); immunodeficiency 109 (1); immunodeficiency 114 (1); immunodeficiency 118 (1); immunodeficiency 127 (1); immunodeficiency 133 (1); immunodeficiency 132B (1); immunodeficiency 132A (1); immunodeficiency 131 (1); autoinflammation, antibody deficiency, and immune dysregulation syndrome (1); immunodeficiency, developmental delay, and hypohomocysteinemia (1); sideroblastic anemia with B-cell immunodeficiency, periodic fevers, and developmental delay (2); NK cell deficiency (1); T cell and NK cell immunodeficiency (7); polymyositis (47); ectodermal dysplasia and immune deficiency (2); autoimmune interstitial lung, joint, and kidney disease (2); immunodeficiency-centromeric instability-facial anomalies syndrome (4); Fanconi-like syndrome (2); Riddle syndrome (1); immunodeficiency 38 (1); immunodeficiency 42 (1); immunodeficiency 20 (1); immunodeficiency 31B (2); immunodeficiency 31A (2); immunodeficiency 31C (2); immunodeficiency 21 (1); immunodeficiency 29 (1); immunodeficiency 57 (1); immunodeficiency 27A (1); immunodeficiency 27B (1); combined immunodeficiency (74); dendritic cell deficiency (1); immunodeficiency 39 (1); immunodeficiency 18 (1); immunodeficiency 44 (1); immunodeficiency 65 (1); immunodeficiency 43 (1); immunodeficiency 35 (1)
Further genes annotated only to more specific terms: 1047
Evidence codes: IEA electronic annotation; IMP mutant phenotype

Associated genes (42):
- Tlr3 (toll-like receptor 3): implicated via orthology, IEA based on TLR3 (Hsa)
- Cd209al1 (CD209a molecule like 1): implicated via orthology, IEA based on CD209 (Hsa)
- Myd88 (MYD88, innate immune signal transduction adaptor): implicated via orthology, IEA based on MYD88 (Hsa)
- Fcho1 (FCH and mu domain containing endocytic adaptor 1): implicated via orthology, IEA based on FCHO1 (Hsa)
- Cd209d (CD209d molecule): implicated via orthology, IEA based on CD209 (Hsa)
- Igkc (Immunoglobulin kappa constant region): implicated via orthology, IEA based on IGKC (Hsa)
- Pole (DNA polymerase epsilon, catalytic subunit): implicated via orthology, IEA based on POLE (Hsa)
- Cd209c (CD209c molecule): implicated via orthology, IEA based on CD209 (Hsa)
- Il2rg (interleukin 2 receptor subunit gamma): implicated, IMP PMID:29688994; IMP (Il2rg<em1Ang>) PMID:29688994
- Prim1 (DNA primase subunit 1): implicated via orthology, IEA based on PRIM1 (Hsa)
- Cd209al3 (CD209a molecule like 3): implicated via orthology, IEA based on CD209 (Hsa)
- Ptcra (pre T-cell antigen receptor alpha): implicated via orthology, IEA based on PTCRA (Hsa)
- Lig1 (DNA ligase 1): implicated via orthology, IEA based on LIG1 (Hsa)
- Stk4 (serine/threonine kinase 4): implicated via orthology, IEA based on STK4 (Hsa)
- Rpsa (ribosomal protein SA): implicated via orthology, IEA based on RPSA (Hsa)
- Irak1 (interleukin-1 receptor-associated kinase 1): implicated via orthology, IEA based on IRAK1 (Hsa)
- Dock11 (dedicator of cytokinesis 11): implicated via orthology, IEA based on DOCK11 (Hsa)
- Pfpl (pore forming protein-like): implicated via orthology, IEA based on MPEG1 (Hsa)
- Tlr6 (toll-like receptor 6): implicated via orthology, IEA based on Tl (Dme)
- Mpeg1 (macrophage expressed 1): implicated via orthology, IEA based on MPEG1 (Hsa)
- Jak1 (Janus kinase 1): implicated via orthology, IEA based on JAK1 (Hsa)
- Foxn1 (forkhead box N1): implicated via orthology, IEA based on FOXN1 (Hsa)
- Tlr4 (toll-like receptor 4): implicated via orthology, IEA based on Tl (Dme)
- Tlr2 (toll-like receptor 2): implicated via orthology, IEA based on Tl (Dme)
- Tet2 (tet methylcytosine dioxygenase 2): implicated via orthology, IEA based on TET2 (Hsa)
- Dpp9 (dipeptidyl peptidase 9): implicated via orthology, IEA based on DPP9 (Hsa)
- Casp8 (caspase 8): implicated via orthology, IEA based on CASP8 (Hsa)
- Magt1 (magnesium transporter 1): implicated via orthology, IEA based on Magt1 (Mmu)
- Jak3 (Janus kinase 3): implicated via orthology, IEA based on JAK3 (Hsa)
- Tpp2 (tripeptidyl peptidase 2): implicated via orthology, IEA based on TPP2 (Hsa)
- Lamtor2 (late endosomal/lysosomal adaptor, MAPK and MTOR activator 2): implicated via orthology, IEA based on LAMTOR2 (Hsa)
- Irak4 (interleukin-1 receptor-associated kinase 4): implicated via orthology, IEA based on IRAK4 (Hsa)
- Cd209a (CD209a molecule): implicated via orthology, IEA based on CD209 (Hsa)
- Card9 (caspase recruitment domain family, member 9): implicated via orthology, IEA based on CARD9 (Hsa)
- Rag1 (recombination activating 1): implicated, IMP PMID:29688994; IMP (Rag1<em1Ang>) PMID:29688994
- Cd4 (Cd4 molecule): implicated via orthology, IEA based on CD4 (Hsa)
- Cd209el1 (CD209e molecule like 1): implicated via orthology, IEA based on CD209 (Hsa)
- Cd209e (CD209e molecule): implicated via orthology, IEA based on CD209 (Hsa)
- Il27ra (interleukin 27 receptor subunit alpha): implicated via orthology, IEA based on IL27RA (Hsa)
- Dsg1 (desmoglein 1): implicated via orthology, IEA based on DSG1 (Hsa)
- Rpsa-ps4 (ribosomal protein SA, pseudogene 4): implicated via orthology, IEA based on RPSA (Hsa)
- Il2 (interleukin 2): implicated via orthology, IEA based on IL2 (Hsa)
